K562-Urea
Homo sapiens, Enrichr library Enrichr Users Contributed Lists 2020

Set type: gene lists contributed by users
Resource: https://maayanlab.cloud/Enrichr

Genes (391):
A2M ABCA13 ABCC8 ACADSB ACP2 ADAMTS16 ADGRL2 ADK AGO1 AKR1D1 ANKLE1 ANKRD12 ANKRD26 ANO5 APRT ARGLU1 ARHGAP11A ARHGAP33 ARHGEF18 ASAH1 ASCL4 ASTN1 ATF7IP2 ATP13A3 ATP6AP1L
B4GALT1 B4GALT7 BCKDHB BEX3 BORCS7 BRDT BRMS1 BTAF1 BTBD2 BTF3L4 CALB1 CALML5 CAMK4 CASKIN1 CATSPER3 CAVIN3 CBFA2T2 CCDC124 CCDC158 CCDC174 CCDC186 CCDC22 CCDC85B CCDC85C CDC27
CDC42SE1 CDC50B CELF2 CENPB CEP250 CERS5 CFH CFLAR CGN CHD8 CHPF CHTF8 CKS1B CLGN CLK2 CNN1 CNOT8 COL27A1 COL4A3 COX15 COX7C CPAP CREB1 CRLF3 CROCC2
CSF3R CTAGE1 CTAGE15 CTAGE4 CTAGE6 CTAGE8 CTAGE9 CTSH DBI DBT DCAF5 DCTN6 DCUN1D5 DERPC DHRS13 DHX8 DNAH6 DNAJB4 DNAJC3 DOCK5 DOK3 DPY30 DPYSL3 DPYSL5 DRC10
DRC11L DSG4 DST DYNC2H1 DYNLRB1 DYRK1A EBF2 ECEL1 ECM2 EEA1 EEF2K EIF2AK3 ELP6 EOGT EPHB2 EPHB3 ERCC4 ERLEC1 ESPL1 ESX1 EXOC2 EXOC3L2 EXOG FAM186A FBXO31
FGD6 FGF2 FLVCR1 FMNL2 FRMPD3 FTL FUCA2 GARNL3 GCLM GCSH GDF5 GDPD1 GGPS1 GLMP GORASP1 GPN1 GRIK3 GRM2 GTF2A1 GTF3C2 GTPBP1 GUSB GXYLT2 HDAC4 HDAC9
HDC HEXA HINT3 HOGA1 HOOK1 HOXB4 HSD17B8 HSP90AB1 HSP90AB3P HTR2B HTRA3 IFI44 IKZF4 ING1 INTS3 IRAK1 IRF9 IRGC JCAD KCTD16 KIAA1191 KIF23 KIF7 KLHL8 KMT2E
LAMA2 LAMB2 LDAH LENG9 LRP10 LRRC40 LRRC7 LRSAM1 LSM1 LYPLAL1 MAGEB1 MAGEB2 MAGEB4 MAGI3 MAN2A2 MAP3K15 MAP3K4 MBD2 MBLAC2 MCL1 MCUR1 MED17 MED20 MED25 MEPCE
METTL2A METTL2B MGAT1 MIA2 MIS12 MIS18A MLH3 MMP20 MNT MNX1 MOSPD2 MRI1 MROH8 MRPL10 MRPL27 MRPL33 MRPL51 MRPS12 MSI2 MTFR1L MTMR11 MUTYH MXD3 MYLK3 MYO15B
NAA11 NACC2 NAPB NCK2 NFKBIL1 NFYC NIPSNAP3A NIPSNAP3B NKAPL NMU NOTCH1 NOXA1 NPR1 NRBP2 NSD1 NUDT16 NUS1 OGDHL ORC2 ORC4 P2RY1 P4HA2 PARS2 PBX2 PCNX2
PDSS1 PF4 PF4V1 PHLPP1 PIGA PIWIL2 PLA2G12A PLEKHG2 PLSCR1 PLXNB2 PMVK POLR3D POU2F1 PPIC PPIL4 PPP1R7 PPP2R2B PREP PRSS33 PSMB6 PSTPIP1 PTPDC1 QSER1 QSOX2 RAB11B
RABGAP1L RABL6 RAD23A RAI1 RBL2 RBMXL2 RBPJ REEP4 RELB REPS1 RFT1 RMP64 RNF115 RNF141 RNF149 RNF19A RPIA RPRD1A RRAGB RSBN1L RTN4RL2 SAP130 SCYL1 SDHD SEC61A2
SEL1L SH3GLB1 SHPRH SIDT2 SIGMAR1 SIK3 SIRT2 SLC27A5 SLC2A12 SLC7A7 SMARCD1 SMC1B SMC5 SMG8 SNAI3 SNF8 SNPH SOX6 SPATA31A1 SPATA31A3 SPATA31A5 SPATA31A6 SPATA31A7 SPATA31C1 SPATA31C2
SPATA31E1 SPPL2A SPPL2C SPTBN2 SPTY2D1 SREBF2 STAB2 STIM2 STRN3 STX5 STX8 SUMF2 SUPT4H1 SUV39H2 SYDE1 SYNE1 SYVN1 TACC2 TAS2R3 TBC1D9B TCF12 TDRD6 TIPIN TMEM11 TMEM200C
TMEM256 TMPPE TMSB10 TNFRSF10A TNFRSF10B TNFRSF10C TNFRSF10D TNS1 TOP1MT TOR3A TRMT2A TRUB2 TTC24 TTLL6 TXNL4A TXNL4B UAP1L1 UNC79 USE1 USH1C USP54 VMA12 VPS4B VPS72 WBP4
WDFY1 WDR26 WDR55 WHR1 WWP2 ZBTB9 ZGRF1 ZMAT2 ZNF281 ZNF286A ZNF286B ZNF593 ZNF670 ZNF7 ZNF880 ZSWIM7
